Organism: Homo sapiens
Source: GenCC gene-disease validity submissions

Genes (1):
- EPHB4 (EPH receptor B4): supportive (autosomal dominant, Orphanet) PMID:27400125

Disease: EPHB4-related lymphatic-related hydrops fetalis
Identifier: MONDO:0035475
